internal carotid artery
Homo sapiens, Harmonizome dataset TISSUES Text-mining Tissue Protein Expression Evidence Scores

In human anatomy, the internal carotid artery is a major artery of the head and neck that helps supply blood to the brain. (BRENDA Tissue and Enzyme Source Ontology, BTO_0004697)

Set type: tissue
Association: protein-tissue associations from automated text-mining of biomedical literature
Measurement: association by text-mining

Genes (179):
PLAT, MMD, PITX1, SLC25A16, IGLL5, CRP, TMEM170A, GET4, ALB, PTCH1, PGRMC1, PIGZ, NF1, PANX1, ITGA2B, POLB, XRCC6, MMP9, NT5C2, MTHFR, PLG, SLC12A3, FAR1, ATP1A1, F3,
THEM5, MLX, MON1A, CALCA, ALDH18A1, NCOA1, CFDP1, MARCHF6, JPH1, TAC1, S100B, EDIL3, HOXA1, OR10R2, FABP3, FTCD, FOXO4, STAM2, CBS, ACE, TDG, APOE, BLVRA, FUT2, GPS1,
DACT3, SERPINE1, ICAM1, SMUG1, GUCY1A1, INS, MXD1, COG2, VCAM1, F5, MCCC1, TIMM13, MRS2, USH2A, CD68, PRRC2A, PTP4A2, ACER3, NGF, IL6, GRAP, SERPINA1, CYREN, LIG3, RNF19B,
PPP1R12A, CTNNBIP1, CHAT, WAC, KLHL21, ERG, PTGIR, TH, AKR1D1, PRTN3, ACTA2, PROS1, CRYGD, OR4F29, DNAI1, CACNA2D4, AQP4, ACHE, OAZ3, TFRC, FMN2, PRELP, SMCP, GRIN3B, MICA,
PPT2, SOX13, WDR20, EDA, SERPINB6, PEX10, GFAP, MPO, NPY, CDK2AP1, COL5A2, NOS3, CA12, ICA1, DCT, CNGB3, APOB, CLDN11, EDN1, ITGAL, SELE, ZBTB32, FOSB, MAP9, RPS19,
CA5A, IGF1, AURKC, SYP, CX3CR1, TNF, ANGPTL6, TBX1, SERPINC1, MMP2, TRIM37, UST, HLA-C, VEGFA, NTSR1, CRYBB2, TSPO, PLCD1, EFNA3, NDUFS2, LHX4, RBFOX3, F2, COL5A1, ADGRL4,
CASP3, LDB1, SLC67A1, FABP2, MID2, ELSPBP1, OR10K1, NES, ACOT13, PAX1, MMP3, F9, POMC, FICD, KCNJ13, ACADS, ZFP36, NOTCH1, ENO2, FUS, HOXA3, SERPINA12, CHD7, SELP, APOH,
VWF, ITM2B, BCL2, AMH
